Transcription factor: ZNF621 (zinc finger protein 621)
Species: Homo sapiens
Database: ChEA3 tissue library, retina
Content: genes co-expressed with the factor in samples of this tissue

Co-expressed genes (300):
SYT15, NBPF3, NBPF1, ADGB, PAXIP1, ACSBG1, RP11-308D16.2, ASCC1, CARINH, TEX10, CCNB3P1, RP11-428G5.7, ZNF7, POLR2J2, POU5F2, RBM28, HMGN2P46, ASPA, MRPS5, AGO2, SRGAP2C, EP400P1, ZNF623, IL12RB2, CNTNAP3B,
STAG3L3, FABP2, SRGAP1, RAD51B, FAM231D, AGO3, GK5, CSPG4P12, TIGD1, ZNF26, CFLAR, TAF8, METTL8, NSUN4, EEF1AKMT3, C5orf22, B4GALNT2, DUXAP9, NMNAT1, ZNF169, RP11-454F8.2, NME6, ZNF284, ZBP1, FCHSD1,
RP11-252A24.2, RP11-390M11.1, C3orf62, ACP7, RHEX, AC010287.1, SLC35A3, RP11-99A14.1, NEU3, SLC35D4, C2orf92, RP11-124L9.2, VPS13B, TECRL, SERPINA10, PLEKHA8P1, USP15, PHACTR4, PGBD2, APOBEC3D, LCN15, ZNF674, MTERF1, SLFN13, TBC1D8,
AL354822.1, TRIM73, DUSP18, ZBTB8A, DGKH, FER, NPIPB4, RP3-449O17.1, ZNF891, DELEC1, SPDYE10, SOD2, ANKRD20A5P, SFXN2, RP11-64D22.1, P2RX4, ESR2, RP11-484L7.2, XRCC2, FBXW12, GTF2IP13, TMEM40, CCL28, SPRYD4, RP11-10O17.1,
PFN1P2, HCAR1, CASP8, TSSC2, F2RL3, ZNF813, TEX35, RP11-381O7.3, SRD5A1, GTF2IP20, DLEU1, ADAT2, DBT, AGBL2, APOBEC3G, ZNF445, ELMOD3, CLLU1, PPHLN1, MCM9, IGSF5, LLPH, OCLN, MOGAT3, TFPI,
SH2D3A, RP11-453N18.1, NBPF9, SZT2, CLEC2D, TTL, S100PBP, TRIM38, ORC2, RP11-762H8.2, ZNF347, RP11-465B22.3, HACD4, FUT2, SLC22A25, METTL21A, AP000347.2, IZUMO1, CYP1A2, CELP, PLG, PEX26, MITD1, QTRT2, ERVW-1,
MKNK1, CFAP20DC, BMS1P22, SCLY, LIN28A, ZNF850, CCDC38, ULBP1, HSPBAP1, FAAP24, LRCH3, ZBTB25, ZFYVE26, ZNF37BP, PRDM14, MCPH1, TCEANC2, OAZ3, ZBTB8B, SPATA21, RAD51D, SNX18P3, KLF8, RPP14, TSEN2,
AC000367.1, NOL9, ZNF114, GTSF1, RP11-2I17.1, RP11-551L14.4, SFT2D2, DNAJC10, RILPL2, SIGLEC15, AKR7L, CATIP, RP11-1023L17.2, AC024560.3, RP11-147I3.1, RP11-15J10.8, CASP16P, CTD-3088G3.8, NUGGC, FER1L5, GPR82, CD160, CRLF3, SUCLG2P4, TMPRSS12,
RASEF, POLR1HASP, ZNF442, ZCCHC8, NEDD4, CYB5R5, ZNF562, ESYT3, ODF2L, ATP6AP1L, LHFPL5, TMEM236, CLEC4E, RSPRY1, UGT8, DNTTIP2, ZBTB35, LTO1, MCOLN3, TTLL3, POLR2J3, HINFP, CFAP74, MX2, PCDHB1,
BMS1P1, TBC1D7, SLC16A7, HELB, GOLGA2P5, NXNL2, SMG1P7, CPN2, SLC22A20P, LEAP2, TMC2, PTPRVP, TOR1AIP2, RP3-454G6.2, AP006285.1, AP006285.2, FKBP6, IGFL2, C15orf40, ZSCAN20, NFX1, ALG13, MPV17L, EFCAB5, APOL6,
ZNF527, INTS4P1, FAM106A, ZNF121, FBXL18, CECR7, AL365202.1, TRNT1, SLC25A34, RP11-848G14.5, MTAP, ACSF3, KLRK1, ZC3H12D, ARHGEF38, TMPRSS11B, CRIPTO, ZNF66, CH17-472G23.2, POC1B, PTGES3L, POU5F1, CGAS, DNASE1, C3orf49,
TPH2, TTC16, CYB5R4, RP11-705C15.2, LCLAT1, ZNF788P, SLC35E3, RP11-646I6.3, TMEM213, CFL1P1, TAMM41, ZNF70, ZNF215, HLA-L, AP003068.18, HMGN1P10, MTO1, LAX1, RP11-229P13.2, UGGT2, ZNF716, C4orf17, ZNF557, ZNF321P, MTCYBP14
